Set: BRAIN (BULK)
Species: Homo sapiens
Database: Enrichr library ARCHS4 Tissues
Set type: genes most highly and specifically expressed in a cell line or tissue across uniformly processed public RNA-seq samples
Resource: http://amp.pharm.mssm.edu/archs4

Genes (2316):
ABAT, ABCA2, ABCA3, ABCC12, ABCC8, ABCD2, ABCG2, ABCG4, ABHD17AP6, ABHD8, ABLIM2, ABLIM3, ACAP3, ACHE, ACKR1, ACSBG1, ACSL6, ACTL6B, ACTN2, ACVR1C, ADAM11, ADAM22, ADAM23, ADAMTS13, ADAMTS18,
ADAMTS7P1, ADAMTS8, ADAMTSL2, ADAP1, ADARB2, ADCY1, ADCY2, ADCY5, ADCY8, ADCYAP1, ADCYAP1R1, ADD2, ADGRA1, ADGRB1, ADGRB2, ADGRB3, ADGRF5, ADGRL1, ADGRL3, ADORA1, ADRA1B, ADRA1D, ADRA2C, ADRB1, AFAP1L2,
AFF2, AGAP1, AGAP2, AGAP3, AGT, AHNAK2, AIF1L, AIFM3, AJAP1, AK5, AKAIN1, AKAP6, ALDH1A3, ALDH1L1, ALDH4A1, ALDOC, ALK, ALOX12B, ALOXE3, AMER2, AMER3, AMH, AMIGO1, AMOT, AMPH,
ANAPC2, ANK1, ANK2, ANKRD13B, ANKRD2, ANKRD24, ANKRD34A, ANKRD34C, ANKRD35, ANKRD63, ANKRD65, ANKS1B, ANLN, ANO3, ANO4, AOC1, AP3B2, APBA1, APBA2, APBB1, APLN, APLNR, APLP1, APOD, APOE,
APP, AQP1, AQP4, ARC, ARFGEF3, ARHGAP20, ARHGAP23, ARHGAP32, ARHGAP33, ARHGAP36, ARHGAP39, ARHGAP44, ARHGDIG, ARHGEF17, ARHGEF25, ARHGEF33, ARHGEF37, ARHGEF4, ARID3C, ARNT2, ARPP21, ARVCF, ASCL1, ASCL5, ASIC1,
ASIC2, ASIC3, ASIC4, ASPDH, ASPHD1, ASPHD2, ASPNAT, ASTN1, ATCAY, ATL1, ATN1, ATOH7, ATP13A2, ATP13A4, ATP1A2, ATP1A3, ATP1B1, ATP1B2, ATP2B2, ATP2B3, ATP4A, ATP6V0E2, ATP6V1G1P2, ATP6V1G2, ATP8A1,
ATP8A2, ATP9A, ATRNL1, AZGP1, AZIN2, B3GALT2, B3GAT1, B4GALNT1, B4GALNT4, B4GALT6, B4GAT1, BAALC, BAHCC1, BAIAP2, BAIAP3, BARHL1, BARHL2, BBOX1, BCAN, BCAR1, BCAS1, BCL2L2, BCO1, BDNF, BEGAIN,
BEND5, BEND6, BEX1, BEX5, BHLHA9, BHLHE22, BHLHE41, BIN1, BMERB1, BMP7, BMPER, BOK, BPIFB9P, BRD9P2, BRINP1, BRINP2, BRINP3, BRSK1, BRSK2, BSCL2, BSN, BSNDP2, BTBD16, BTBD17, BTBD3,
BTBD8, BUD13P1, C1QB, C1QC, C1QL1, C1QL2, C1QL3, C1QTNF4, C2CD4C, C4A, C4B, C4B_2, CA10, CA11, CA4, CA7, CA8, CA9, CAB39L, CABLES1, CABP1, CABP7, CACNA1A, CACNA1B, CACNA1C,
CACNA1E, CACNA1G, CACNA1I, CACNA2D1, CACNA2D2, CACNA2D3, CACNB1, CACNB4, CACNG2, CACNG3, CACNG4, CACNG5, CACNG7, CACNG8, CADM2, CADM3, CADM4, CADPS2, CALB1, CALB2, CALHM1, CALM3, CALN1, CALY, CAMK1G,
CAMK2A, CAMK2B, CAMK2N1, CAMK2N2, CAMK4, CAMKK1, CAMKK2, CAMKV, CAMSAP3, CAMTA2, CAND2, CAP2, CAPN3, CAPN9, CARMIL2, CARMIL3, CARNS1, CARTPT, CASKIN1, CASKIN2, CASP12, CASQ1, CASTOR3P, CATSPERQ, CBARP,
CBLN1, CBLN2, CBLN3, CBLN4, CBX7, CCDC106, CCDC136, CCDC177, CCDC184, CCDC3, CCDC85A, CCDC92, CCDC92B, CCER2, CCK, CCKBR, CCM2L, CCN3, CCNA1, CCNI2, CCNO, CCNP, CCSAP, CD99L2, CDC42EP4,
CDCA4P1, CDH10, CDH18, CDH19, CDH20, CDH22, CDH4, CDH5, CDH8, CDH9, CDHR1, CDIP1, CDIPTOSP, CDK14, CDK18, CDK20, CDK2AP2P2, CDK5R1, CDK5R2, CDKL2, CDKN2D, CDO1, CDR1, CDR2L, CDS1,
CDYL2, CELF3, CELF4, CELF5, CELF6, CELSR2, CELSR3, CEND1, CEP170B, CERCAM, CERS1, CES5A, CES5AP1, CFAP46, CGREF1, CHAD, CHADL, CHD5, CHGA, CHGB, CHI3L1, CHIC1, CHL1, CHN1, CHN2,
CHRD, CHRDL1, CHRM1, CHRM3, CHRM4, CHRNA2, CHRNA4, CHRNB2, CHRNB3, CHST1, CHST10, CHST8, CHSY3, CIDEA, CIT, CITED1, CKB, CKMT1A, CKMT1B, CLCA4, CLCN4, CLCNKA, CLCNKB, CLDN5, CLDN9,
CLEC14A, CLEC2L, CLEC4G, CLEC4GP1, CLIP2, CLIP3, CLSTN1, CLSTN2, CLSTN3, CLU, CLVS1, CLVS2, CMTM4, CMTM5, CNDP1, CNGA4, CNIH2, CNKSR2, CNN2P8, CNNM1, CNP, CNR1, CNRIP1, CNTFR, CNTN1,
CNTN2, CNTN3, CNTN4, CNTN5, CNTN6, CNTNAP1, CNTNAP2, CNTNAP3P1, CNTNAP4, CNTNAP5, COBL, COL11A2, COL13A1, COL16A1, COL20A1, COL26A1, COL4A5, COL9A2, COL9A3, COLGALT2, CORO2B, CORO6, CORT, COX5BP6, COX6CP13,
COX7A1, COXFA4L2, CPE, CPEB3, CPLX1, CPLX2, CPLX3, CPNE4, CPNE5, CPNE6, CPNE7, CPNE9, CPSF1P1, CRACDL, CRB2, CREG2, CRH, CRHR1, CRHR2, CRLF1, CRMP1, CRTAC1, CRTC1, CRYAB, CRYM,
CSAG1, CSDC2, CSMD1, CSPG4, CSPG5, CSRNP3, CTIF, CTNNA2, CTNNA3, CTNND2, CTSF, CTTNBP2, CTXN1, CTXN2, CTXN3, CTXND1, CUX2, CX3CL1, CYGB, CYP26B1, CYP2E1, CYP2G1P, CYP2J2, CYP4F25P, CYP4X1,
CYP4Z1, CYRIA, CYS1, DAAM2, DAB1, DAB2IP, DACH2, DACT2, DAGLA, DBNDD1, DBNDD2, DBX2, DCAF12L2, DCLK1, DCLK2, DCT, DDN, DENND6B, DGCR5, DGKB, DGKG, DGKI, DHFRP2, DIO2, DIPK1C,
DIRAS1, DIRAS2, DISP3, DKK3, DLEU7, DLG2, DLG3, DLG4, DLGAP1, DLGAP2, DLGAP3, DLL3, DLX1, DLX5, DMAC1P1, DMRT2, DMRTC1, DMRTC1B, DMTN, DNAAF19, DNAI1, DNAJA4, DNAJB2, DNAJC12, DNAJC6,
DNASE1L2, DNER, DNM1, DNM3, DOC2A, DOC2B, DOCK3, DOCK4, DOK5, DOK6, DOK7, DPF1, DPF3, DPP10, DPP6, DPY19L2P1, DPY19L2P4, DPY19L2P5, DPYSL4, DPYSL5, DRC1, DRC11, DRD1, DRD2, DRD5,
DRD5P2, DRGX, DRP2, DSCAM, DSCAML1, DTNA, DTNB, DTX1, DTX3, DUSP15, DUSP26, DUSP8, DUSP9, DVL1, DYNC1I1, E2F1, EBF4, ECE2, EDIL3, EDNRB, EEF1A2, EEF1DP4, EFHD1, EFNA3, EFNB3,
EFS, EGR3, EGR4, EHD3, EIF4E1B, ELAPOR2, ELAVL2, ELAVL3, ELAVL4, ELFN2, ELMOD1, ELOVL2, ELOVL4, EMILIN3, EMX1, EN2, ENC1, ENDOD1, ENDOU, ENHO, ENO2, ENPP2, ENPP5, ENPP6, ENPP7P2,
ENPP7P9, ENTPD2, ENTPD3, ENTREP1, ENTREP2, EPB41L1, EPB41L3, EPB41L4B, EPDR1, EPHA4, EPHA5, EPHA6, EPHA7, EPHA8, EPHB1, EPHB6, EPHX4, ERAS, ERBB4, ERC2, ERCC2, ERICH2, ERICH3, ERMN, ESRRG,
ETNPPL, ETV1, EVI5L, EXTL1, EYA2, F7, FA2H, FABP3, FABP6, FABP7, FAHD2CP, FAIM2, FAM106C, FAM107A, FAM131B, FAM131C, FAM133A, FAM135B, FAM13C, FAM149A, FAM153A, FAM162B, FAM163B, FAM167A, FAM169A,
FAM171A1, FAM171A2, FAM181A, FAM181B, FAM182B, FAM184A, FAM187A, FAM201B, FAM219A, FAM222A, FAM228A, FAM231B, FAM27D1, FAM43B, FAM50B, FAM78B, FAM81A, FAM86MP, FAM90A1, FAM90A11, FAM90A20, FAM90A2P, FAT2, FATE1, FAXC,
FBLL1, FBXL16, FBXL19, FBXL7, FBXO2, FBXO41, FBXO44, FEM1AP1, FEM1AP2, FEZ1, FEZF2, FGF1, FGF12, FGF14, FGF17, FGF20, FGF7, FGF9, FGFR2, FGFR3, FHL5, FHOD3, FIBIN, FKBP1B, FLRT1,
FMN2, FMNL2, FNDC10, FNDC4, FNDC5, FNDC9, FOLH1, FOXD4L3, FOXD4L4, FOXD4L5, FOXD4L6, FOXG1, FOXO4, FREM3, FRMD5, FRMPD2, FRMPD2B, FRMPD4, FRRS1L, FRS3, FSD1, FSTL4, FSTL5, FTCD, FTH1P19,
FUT9, FXYD1, FXYD4, FXYD6, FXYD7, FZD9, GABARAPL1, GABBR1, GABBR2, GABRA1, GABRA2, GABRA3, GABRA4, GABRA5, GABRA6, GABRB1, GABRB2, GABRB3, GABRD, GABRG1, GABRG2, GABRG3, GABRQ, GAD1, GAD2,
GAL3ST1, GAL3ST3, GALNT13, GALNT15, GALNT16, GALNT17, GALNT18, GALNT8, GALNT9, GALNTL6, GAP43, GAREM1, GARIN5A, GARNL3, GAS2L1, GAS2L1P2, GAS2L2, GAS7, GASK1A, GATM, GCK, GDA, GDAP1, GDAP1L1, GDF1,
GDF10, GDI1, GFAP, GFRA2, GFRA3, GFRA4, GFY, GGT7, GJA1, GJB1, GJB5, GJB6, GJC2, GLDN, GLIS1, GLP2R, GLRA2, GLRA3, GLRA4, GLRB, GLS2, GLT1D1, GNA14, GNAO1, GNAZ,
GNB3, GNG13, GNG3, GNG7, GOLGA7B, GOT1, GPC1, GPC5, GPER1, GPIHBP1, GPM6A, GPM6B, GPR101, GPR12, GPR149, GPR150, GPR151, GPR158, GPR162, GPR17, GPR173, GPR176, GPR179, GPR22, GPR26,
GPR27, GPR37, GPR37L1, GPR45, GPR6, GPR61, GPR62, GPR88, GPRASP1, GPRASP2, GPRC5B, GPRIN1, GPSM1, GRAMD1B, GRIA1, GRIA2, GRIA3, GRIA4, GRID1, GRID2, GRID2IP, GRIK1, GRIK2, GRIK3, GRIK4,
GRIK5, GRIN2A, GRIN2B, GRIN2C, GRIN3A, GRIP2, GRM1, GRM2, GRM3, GRM4, GRM5, GRM7, GRM8, GRP, GSG1L, GSTM3P1, GSTM5, GSTT2B, GUCY1A2, GUCY1B1, GXYLT1P3, GXYLT1P4, GXYLT1P6, H1-9P, HABP4,
HAGHL, HAPLN2, HAPLN4, HAS1, HBA2, HBB, HCN1, HCN2, HCN3, HCN4, HCRTR2, HDAC11, HECW1, HEPN1, HEY1, HGFAC, HHATL, HHIP, HHIPL1, HID1, HIGD1B, HIPK4, HLF, HMGCLL1, HMX1,
HNRNPDLP4, HOMER1, HOXD1, HPCA, HPCAL4, HPR, HPSE2, HR, HRH3, HS3ST2, HS3ST4, HS3ST5, HS6ST2, HS6ST3, HSD11B1, HSD17B1P1, HSD17B3, HSD17B6, HSF4, HSFX1, HSFY2, HSFY3P, HSPA12A, HSPA2, HSPB2,
HSPB6, HSPB8, HTR1A, HTR1B, HTR1E, HTR2A, HTR2C, HTR4, HTR5A, HTR6, HTRA1, HYDIN2, ICAM5, IDS, IFITM10, IFNWP2, IGIP, IGLCOR22-1, IGLON5, IGSF11, IGSF21, IGSF8, IGSF9B, IL17D, IL17RB,
IL1RAPL1, IL1RAPL2, IL20RA, IL34, IMPG1, INA, INHA, INPP5A, INPP5J, INSM1, INSM2, INSRR, INTS4P1, INTS4P2, IP6K3, IPCEF1, IQCJ, IQCJ-SCHIP1, IQSEC1, IQSEC2, IQSEC3, IRAG1, ISLR, ITGA7, ITGB4,
ITIH2, ITPKA, ITPR1, IZUMO4, JAG2, JAKMIP1, JAKMIP3, JCAD, JPH1, JPH3, JPH4, KALRN, KAZN, KBTBD11, KCNA1, KCNA2, KCNA4, KCNA5, KCNAB1, KCNAB2, KCNB2, KCNC1, KCNC2, KCNC3, KCND2,
KCND3, KCNF1, KCNH1, KCNH2, KCNH3, KCNH4, KCNH5, KCNH8, KCNIP1, KCNIP2, KCNIP3, KCNIP4, KCNJ10, KCNJ11, KCNJ12, KCNJ16, KCNJ4, KCNJ9, KCNK1, KCNK10, KCNK12, KCNK4, KCNK9, KCNMA1, KCNMB4,
KCNN1, KCNN2, KCNN3, KCNQ2, KCNQ3, KCNQ4, KCNQ5, KCNS1, KCNS2, KCNT1, KCTD16, KCTD17, KCTD2, KCTD4, KCTD8, KHDRBS3, KIAA0319, KIAA0408, KIAA0513, KIAA1549L, KIAA1755, KIF17, KIF19, KIF1A, KIF25,
KIF26B, KIF3C, KIF5A, KIF5C, KIFC2, KIRREL3, KLC2, KLF15, KLF9, KLHDC8A, KLHDC9, KLHL1, KLHL3, KLHL32, KLHL4, KLK5, KLK6, KLK7, KNCN, KNDC1, KRT17, KRT17P1, KRT17P2, KRT17P6, KRT222,
KRT31, KRT83, KRT8P26, KRT8P30, KRTAP5-1, KRTAP5-2, KRTAP5-5, KRTAP5-7, KSR2, L1CAM, LAMP5, LARP6, LBX1, LCN1, LCN8, LCNL1, LDB2, LDHD, LDOC1, LETM1P2, LGI1, LGI2, LGI3, LGI4, LGR5,
LHFPL3, LHFPL7, LHPP, LHX1, LHX2, LHX6, LIFR, LIMCH1, LIN7A, LINGO1, LINGO2, LINGO4, LMAN1L, LMO3, LMOD1, LMTK1, LMTK3, LNP1, LNX1, LONRF2, LPAR1, LPL, LRATD1, LRFN1, LRFN2,
LRFN5, LRIT2, LRP11, LRP1B, LRP2, LRP3, LRP4, LRRC10B, LRRC20, LRRC24, LRRC38, LRRC3B, LRRC4, LRRC4B, LRRC4C, LRRC53, LRRC55, LRRC7, LRRC73, LRRTM1, LRRTM2, LRRTM3, LRTM2, LSAMP, LTO1P1,
LURAP1L, LY6H, LYNX1, LYPD1, LYPD6, LYPD8, LYRM9, LYZL4, LZTS1, MAB21L1, MADCAM1, MAGEC2, MAGEC3, MAGEE2, MAGEL2, MAL, MAL2, MANEAL, MAOB, MAP1A, MAP1LC3A, MAP2, MAP3K10, MAP3K9, MAP6,
MAP6D1, MAP7, MAP7D2, MAPK10, MAPK11, MAPK4, MAPK8IP1, MAPK8IP2, MAPK8IP3, MAPRE3, MAPT, MARCHF11, MARCHF4, MARK1, MAST1, MATCAP1, MATCAP2, MB, MBL3P, MBP, MC4R, MCF2, MCF2L, MCHR1, MCHR2,
MDGA1, MDGA2, MEF2C, MEGF10, MEGF11, MEGF8, MEIS3, MEPE, MESP1, METRN, METTL21C, METTL24, MFAP1P1, MFAP3L, MFRP, MGARP, MGAT3, MGAT5B, MICU3, MINAR1, MIR1199, MKX, MLC1, MMD2, MMP17,
MMP24, MMP28, MOBP, MOCS1, MOG, MORN5, MPP2, MPP3, MPPED1, MRAP2, MRAS, MRGPRE, MRO, MSANTD3-TMEFF1, MSLNL, MT-ND3, MT1G, MT1M, MT3, MTCL1, MTMR7, MTNR1A, MTSS2, MTURN, MTUS1,
MTUS2, MUPP, MVB12B, MYADML2, MYBPC1, MYBPHL, MYH14, MYH15, MYO16, MYOM2, MYPOP, MYRF, MYRIP, MYT1, MYT1L, NACAD, NACC2, NALCN, NALF1, NALF2, NANOS3, NAP1L2, NAP1L3, NAP1L5, NAPB,
NAT14, NBEA, NBL1, NCAM1, NCAM2, NCAN, NCDN, NCEH1, NCKIPSD, NCS1, NDP, NDRG2, NDRG3, NDRG4, NDST3, NDUFA3P4, NDUFAF4P3, NEBL, NECAB1, NECAB2, NECAB3, NECTIN1, NEFH, NEFL, NEFM,
NEK4P2, NELL1, NETO1, NEU4, NEURL1, NEUROD2, NEUROD6, NEXMIF, NFASC, NFIX, NGB, NGEF, NGFR, NHERF2, NHLH2, NKAIN1, NKAIN2, NKAIN4, NKX2-2, NKX6-2, NKX6-3, NLGN1, NLGN2, NLGN3, NLGN4X,
NME5, NMNAT2, NNAT, NOL4, NOS1AP, NOVA1, NOVA2, NOXA1, NPAS1, NPAS3, NPAS4, NPBWR2, NPDC1, NPM2, NPPC, NPR2, NPTX1, NPTX2, NPTXR, NPY, NPY1R, NPY2R, NPY5R, NR1D1, NR2E1,
NR2F1, NR3C2, NRBP2, NRCAM, NRG2, NRG3, NRGN, NRIP2, NRN1, NRSN1, NRSN2, NRXN1, NRXN2, NRXN3, NSF, NSG1, NSG2, NSMF, NT5C1A, NTM, NTNG2, NTRK2, NTRK3, NTSR2, NUAK1,
NUDT10, NUDT11, NUS1P2, NWD2, NXF5, NXPH1, NXPH2, NXPH3, NXPH4, NYAP1, OCA2, OGDHL, OLFM1, OLFM2, OLFM3, OLIG1, OLIG2, OMG, OPALIN, OPCML, OPN4, OPRL1, OR13E1P, OR13J1, OR14I1,
OR1F1, OR2H2, OR2L13, OR5AH1P, OR5AK4P, OR6E1P, OR7E154P, OR7E157P, OR8T1P, OSBP2, OSTN, OTOF, OTOGL, OTOS, OTUD7A, OXGR1, P2RX6, P2RX6P, P2RY12, PABPC1L2A, PABPC1L2B, PACSIN1, PADI2, PAH, PAIP2B,
PAK3, PAK5, PAK6, PALM, PALM2AKAP2, PAMR1, PANX2, PAQR4, PAQR6, PAQR9, PARD6A, PARM1, PAX2, PAX6, PAX7, PC, PCBP4, PCDH1, PCDH10, PCDH17, PCDH19, PCDH20, PCDH7, PCDH8, PCDHA1,
PCDHA11, PCDHA12, PCDHA13, PCDHA2, PCDHA3, PCDHA5, PCDHA6, PCDHA7, PCDHA8, PCDHAC1, PCDHAC2, PCDHB10, PCDHB12, PCDHB14, PCDHB15, PCDHB17P, PCDHB18P, PCDHB4, PCDHB5, PCDHB6, PCDHB7, PCDHGA12, PCDHGA2, PCDHGA3, PCDHGA4,
PCDHGA9, PCDHGB1, PCDHGB2, PCDHGB7, PCDHGC3, PCDHGC4, PCDHGC5, PCLO, PCP2, PCP4, PCP4L1, PCSK1, PCSK1N, PCSK2, PDE1A, PDE1B, PDE1C, PDE2A, PDE4A, PDE8B, PDIA2, PDK2, PDLIM1P2, PDXP, PDYN,
PDZD2, PDZD4, PDZRN4, PEA15, PEBP4, PEG10, PEG3, PELI3, PENK, PER3, PEX5L, PGAM2, PGAP4, PGBD5, PHACTR3, PHF24, PHYHIP, PHYHIPL, PI15, PI16, PIANP, PIGZ, PINK1, PIP5K1B, PIP5K1C,
PIRT, PITPNM2, PITPNM3, PKD1, PKD1P5, PKD2L1, PKIA, PKMP3, PKNOX2, PKP4, PLAAT1, PLAAT5, PLCB1, PLCB4, PLCH1, PLCH2, PLCL1, PLCXD3, PLEKHA6, PLEKHB1, PLEKHG5, PLEKHH1, PLK5, PLP1, PLPP4,
PLPP7, PLPPR1, PLPPR2, PLPPR3, PLPPR4, PLPPR5, PLSCR4, PLXNA2, PLXNA4, PLXNB1, PLXNB3, PMP2, PMP22, PNCK, PNLDC1, PNMA2, PNMA3, PNMA5, PNMA6A, PNMA6B, PNMA8A, PNMA8B, PNMT, PNPLA7, PODXL2,
POMGNT2, POPDC3, POU3F1, POU3F2, POU3F3, POU6F1, PPARGC1A, PPEF1, PPFIA2, PPFIA3, PPFIA4, PPM1E, PPM1H, PPM1J, PPM1L, PPP1R14A, PPP1R16B, PPP1R17, PPP1R1A, PPP1R1B, PPP1R3C, PPP1R3F, PPP1R9B, PPP2R2B, PPP2R2C,
PPP2R5B, PPP3R1, PPP4R4, PRB2, PRCD, PRDM12, PRDM8, PREPL, PRICKLE2, PRIMA1, PRKAR1B, PRKCB, PRKCE, PRKCG, PRKCZ, PRMT8, PRNP, PROKR2, PROX1, PRR18, PRR35, PRR36, PRRG1, PRRT1, PRRT2,
PRRT4, PRSS3, PRSS51, PRSS56, PRUNE2, PSD, PSD2, PSD3, PSRC1, PTF1A, PTGDS, PTGER4P2, PTH1R, PTHLH, PTN, PTPN5, PTPRD, PTPRN, PTPRN2, PTPRR, PTPRT, PTPRU, PTPRZ1, PURG, PVALEF,
PWWP3B, PYDC1, QDPR, RAB11FIP4, RAB11FIP5, RAB15, RAB26, RAB27B, RAB33A, RAB39B, RAB3A, RAB3C, RAB40B, RAB40C, RAB41, RAB6B, RAB6C, RAB6C-AS1, RAB9B, RAD51AP2, RAI2, RALYL, RAMP1, RAMP3, RANBP3L,
RANP4, RAP1GAP, RAP1GAP2, RAPGEF3, RAPGEF4, RAPGEF5, RAPGEFL1, RARB, RASAL1, RASD1, RASD2, RASGEF1A, RASGEF1C, RASGRF1, RASGRF2, RASIP1, RASL10A, RASL10B, RASL11B, RASL12, RBFOX1, RBFOX3, RBM11, RCAN2, RCOR2,
RDH12, REEP1, REEP2, RELL2, RELN, RERGL, RESP18, RET, RETREG1, RFLNA, RFPL1, RFPL2, RFPL4AP6, RFX4, RGCC, RGL1, RGN, RGS11, RGS20, RGS4, RGS5, RGS6, RGS7, RGS7BP, RGS8,
RHBDL1, RHBDL3, RHCG, RHO, RHOBTB2, RHOU, RHOV, RHOXF1, RHPN1, RIIAD1, RIMBP2, RIMKLA, RIMS1, RIMS3, RIMS4, RIPPLY2, RIT2, RLBP1, RNASE1, RNF112, RNF157, RNF175, RNF182, RNF208, ROGDI,
ROM1, ROPN1B, RORB, ROS1, RPH3A, RPRM, RPRML, RPSAP69, RPSAP70, RS1, RSPO2, RSPO3, RSPO4, RTKN, RTL4, RTL5, RTN1, RTN2, RTN4R, RTN4RL1, RTN4RL2, RTP1, RTP5, RUNDC3A, RUNDC3B,
RUSC2, RXFP1, RXRG, RYR1, RYR2, S100A1, S100B, S1PR5, SALL1, SALL2, SAMD14, SATL1, SCAMP5, SCARA3, SCD5, SCG2, SCG3, SCG5, SCN1A, SCN1B, SCN2A, SCN2B, SCN3A, SCN3B, SCN4B,
SCN8A, SCNN1D, SCRN1, SCRT1, SCRT2, SDCBP2, SDR16C5, SEC14L2, SEC14L5, SEMA3B, SEMA3E, SEMA3G, SEMA5B, SEMA6B, SEMA6C, SEMA6D, SEMA7A, SEPHS1P1, SEPHS1P6, SEPTIN3, SEPTIN4, SEPTIN5, SEPTIN8, SERP2, SERPINA3,
SERPINI1, SERTM1, SEZ6L, SEZ6L2, SFTPC, SGCZ, SGIP1, SGK2, SGSM1, SH2D5, SH3GL2, SH3GL3, SH3GLB2, SHANK1, SHANK2, SHANK3, SHC2, SHC3, SHD, SHF, SHISA4, SHISA6, SHISA7, SHISA8, SHISAL1,
SHROOM2, SHTN1, SIAH3, SIRPA, SKOR1, SLAIN1, SLC10A5, SLC12A5, SLC13A3, SLC15A5, SLC16A14, SLC16A8, SLC17A6, SLC17A7, SLC1A1, SLC1A2, SLC1A3, SLC22A10, SLC22A14, SLC22A15, SLC22A17, SLC22A31, SLC22A6, SLC22A8, SLC24A2,
SLC24A3, SLC25A18, SLC25A22, SLC25A23, SLC25A27, SLC25A4, SLC26A10P, SLC2A12, SLC2A13, SLC30A10, SLC30A3, SLC32A1, SLC35F1, SLC35F3, SLC38A11, SLC38A3, SLC38A8, SLC39A12, SLC45A1, SLC4A10, SLC4A3, SLC4A9, SLC5A11, SLC60A1, SLC6A1,
SLC6A11, SLC6A12, SLC6A13, SLC6A15, SLC6A17, SLC6A5, SLC6A7, SLC6A8, SLC6A9, SLC7A10, SLC7A14, SLC7A4, SLC8A2, SLC8A3, SLC9A2, SLC9A5, SLC9A6, SLCO1A2, SLCO1C1, SLCO4A1, SLIT1, SLITRK1, SLITRK2, SLITRK3, SLITRK4,
SLN, SMARCD3, SMIM10L2A, SMIM10L2B, SMIM13, SMIM17, SMIM18, SMIM43, SMIM45, SMKR1, SMOC1, SMPX, SNAP25, SNAP91, SNAPC5P1, SNCA, SNCB, SNCG, SNN, SNPH, SNTA1, SNX32, SOBP, SOHLH1, SORBS1,
SORCS1, SORCS2, SORCS3, SOSTDC1, SOWAHA, SOWAHB, SOX1, SOX10, SOX15, SOX18, SOX2, SOX21, SOX8, SP9, SPARCL1, SPATA2, SPEF1, SPEG, SPHKAP, SPINK6, SPMIP6, SPNS2, SPOCK1, SPOCK2, SPOCK3,
SPP1, SPPL2C, SPRN, SPRYD3, SPTB, SPTBN2, SPTBN4, SPTBN5, SPTSSB, SPX, SRCIN1, SRP68P3, SRRM3, SRRM4, SSPOP, SST, SSTR1, SSTR3, SSTR4, ST18, ST3GAL3, ST6GALNAC5, ST8SIA3, ST8SIA5, STAC2,
STH, STK32A, STK32C, STMN2, STMN3, STMN4, STOX1, STOX2, STRCP1, STS, STUM, STX1A, STX1B, STXBP1, STXBP5L, STXBP6, STYK1, SULT4A1, SUSD4, SUSD5, SV2A, SV2B, SV2C, SVOP, SYBU,
SYCE1, SYN1, SYN2, SYN3, SYNDIG1, SYNDIG1L, SYNGAP1, SYNGR1, SYNGR3, SYNJ1, SYNM, SYNPO, SYNPR, SYP, SYS1-DBNDD2, SYT1, SYT11, SYT12, SYT13, SYT14P1, SYT16, SYT2, SYT3, SYT4, SYT5,
SYT7, SYT9, SYTL5, TAC1, TAC3, TACR1, TACR3, TAFA1, TAFA2, TAFA3, TAFA4, TAFA5, TAGLN3, TAMALIN, TBC1D26, TBKBP1, TBR1, TCEA2, TCEAL2, TCEAL5, TCEAL6, TCEAL7, TCERG1L, TCP10L, TDH,
TDRD5, TDRD6, TEF, TENM1, TENM2, TEX14BP, TEX26, TEX29, TF, TFAP2B, TFAP2E, TGFA, TGFB2, TGFB3, TGFBR3L, THAP10, THBS4, THRA, THRB, THY1, TIAM1, TIMP4, TLCD3B, TLCD4, TLE2,
TLL1, TLN2, TLX3, TMCC2, TMEFF1, TMEFF2, TMEM108, TMEM121, TMEM121B, TMEM125, TMEM130, TMEM132A, TMEM132B, TMEM132C, TMEM132D, TMEM132E, TMEM144, TMEM145, TMEM151A, TMEM151B, TMEM163, TMEM178A, TMEM178B, TMEM179, TMEM196,
TMEM198, TMEM200C, TMEM221, TMEM229A, TMEM233, TMEM235, TMEM240, TMEM25, TMEM255A, TMEM278, TMEM35A, TMEM38A, TMEM54, TMEM59L, TMEM63C, TMEM74, TMEM74B, TMIE, TMIGD3, TMOD1, TMOD2, TMPRSS5, TMTC2, TNFRSF6B, TNNI3K,
TNR, TNS2, TNXB, TOLLIP, TOM1L2, TOX2, TP53INP2, TP53TG3D, TP53TG5, TP73, TPBGL, TPPP, TPPP3, TPRN, TRAM1L1, TRAPPC13P1, TRBV20OR9-2, TRHDE, TRIL, TRIM17, TRIM2, TRIM26BP, TRIM3, TRIM46, TRIM47,
TRIM60P17, TRIM67, TRIM9, TRL-AAG2-3, TRPC1, TRPC3, TRPC5, TRPM2, TRPM3, TRPV6, TSNAXIP1, TSPAN11, TSPAN15, TSPAN7, TSPAN9, TSPOAP1, TSPYL2, TSPYL4, TSSK1A, TTBK1, TTC3P1, TTC9B, TTLL11, TTLL7, TTYH1,
TTYH2, TUB, TUBA8, TUBB2A, TUBB2B, TUBB3, TUBB4A, TUBG2, TYRP1, UBE2QL1, UBXN10, UCHL1, UGT8, UNC13A, UNC13C, UNC5A, UNC5B, UNC5C, UNC5D, UNC79, UNC80, UNCX, UPP2, USH1C, USP2,
USP32P3, USP9YP14, VAMP1, VAMP2, VAT1L, VAX1, VAX2, VGF, VIP, VIPR1, VN1R107P, VN1R20P, VN2R19P, VPS37D, VSIG8, VSNL1, VSTM2A, VSTM2B, VSTM2L, VSTM5, VSX1, VWA1, VWA3A, VWA5B2, VWC2,
VWC2L, VWF, WASF1, WASF3, WDR47, WFIKKN1, WFIKKN2, WFS1, WHRN, WIF1, WNK2, WNT10B, WNT8A, WSCD1, WSCD2, XK, XKR7, YJEFN3, YPEL4, ZACN, ZBBX, ZBTB18, ZBTB45P1, ZBTB47, ZBTB7C,
ZCCHC12, ZCCHC18, ZCCHC24, ZDHHC11, ZDHHC11B, ZDHHC22, ZER1, ZFP92, ZFPM2, ZFYVE28, ZFYVE9, ZIC1, ZIC2, ZIC3, ZIC4, ZIC5, ZIM2, ZMAT4, ZNF204P, ZNF25, ZNF358, ZNF365, ZNF385B, ZNF385D, ZNF423,
ZNF488, ZNF521, ZNF534, ZNF536, ZNF540, ZNF602P, ZNF603P, ZNF653, ZNF663P, ZNF727, ZNF804A, ZNF804B, ZNF853, ZNF885P, ZP2, ZSCAN1
